Phenotype: Elevated circulating bile alcohol concentration
Species: Homo sapiens
Database: Human Phenotype Ontology gene annotations
Description: The concentration of bile alcohols in the blood circulation is above the upper limit of normal.
Identifier: HP:6000821
Parent terms: is a Abnormal circulating organic compound concentration

Genes with this phenotype in their diseases (1):
- CYP27A1 (cytochrome P450 family 27 subfamily A member 1): cerebrotendinous xanthomatosis (OMIM:213700)
